Gene list: MHC class 1 deficiency
Species: Homo sapiens
Database: Enrichr library Rare Diseases AutoRIF ARCHS4 Predictions
Set type: genes associated with a disease
Resource: https://amp.pharm.mssm.edu/geneshot/

Genes (200):
ADA2, ADAM8, ADCY7, ADGRE2, ADGRE5, AKNA, ALOX5, AOAH, AP5B1, APBB1IP, APOBR, APOL3, ARAP1, ARHGAP25, ARHGAP27, ARHGAP30, ARHGAP4, ARHGAP45, ARHGAP9, ARHGEF1, ARPC1B, ARRB2, BCL3, C5AR1, CASP1,
CASP4, CCDC88B, CCR1, CCR5, CD4, CD48, CD53, CD68, CDC42SE1, CFP, CORO1A, CSF2RB, CSK, CTSS, CTSZ, CYBA, CYBB, CYTH1, CYTH4, DENND1C, DHX58, DOCK2, DOCK8, DOK3, DPEP2,
EFHD2, EHBP1L1, EHD1, ELF4, EMILIN2, EVI2B, FCER1G, FCGRT, FERMT3, FGR, FMNL1, GBP2, GMIP, GNAI2, GPSM3, GRK2, GRN, HCK, HCLS1, HLA-A, HLA-B, HLA-C, HLA-DMB, HLA-DPB1, HLA-DRB1,
HLA-E, ICAM3, IFI30, IKZF1, IL10RA, IL17RA, IL4R, IL6R, IRF1, IRF5, IRF9, ITGAX, JAK3, KLF13, LAPTM5, LCP1, LCP2, LGALS9, LILRA6, LILRB1, LILRB2, LILRB3, LILRB4, LITAF, LRRC25,
LSP1, LYN, MAN2B1, MGAT1, MOB3A, MPEG1, MX2, MYD88, MYO1F, MYO1G, MYO9B, NADK, NBEAL2, NCF1, NCF1B, NCF1C, NCF2, NCF4, NCKAP1L, NFAM1, NFKB2, NINJ1, NLRC5, NOD2, OAS1,
OAS2, OGFR, OSCAR, PARP10, PARP12, PARP14, PARVG, PIK3AP1, PIK3CD, PIK3R5, PILRA, PLCB2, PLEKHO1, PLEKHO2, PPM1M, PPP1R18, PRKCD, PSD4, PSTPIP1, PTAFR, PTK2B, PTPN6, PTPRC, RAC2, RASAL3,
RASSF5, RELB, RHOG, RIN3, RNF19B, RPS6KA1, RUNX3, SAMHD1, SASH3, SBNO2, SECTM1, SELPLG, SH3BP1, SHKBP1, SIGLEC9, SIPA1, SLC15A3, SLC43A2, SMAP2, SPI1, SQOR, STAT6, STX11, STXBP2, SUN2,
TAP1, TBXAS1, TCIRG1, TEP1, TFEB, TGFB1, THEMIS2, TLR2, TLR8, TNFAIP2, TNFRSF14, TNFRSF1B, TNIP1, TRAF1, TRIM22, TRIM25, TYK2, TYMP, TYROBP, UNC93B1, VASP, VAV1, VSIR, WAS, WIPF1
